Organism: Xenopus tropicalis
Source: Gene Ontology annotations
Aspect: molecular function
Evidence codes: IEA electronic annotation

Genes annotated directly (1):
- atp13a3 (ATPase type 13A3): enables, IEA

GO term: ABC-type putrescine transporter activity
Catalysis of the reaction: putrescine(out) + ATP + H2O = putrescine(in) + ADP + phosphate + H+.
Identifier: GO:0015594
Parent terms: is a ABC-type polyamine transporter activity; is a putrescine transmembrane transporter activity
